negative regulation of epithelial cell migration (GO:0010633)
Homo sapiens, miEAA, GO Annotations indirect mature

microRNAs (235):
hsa-let-7b-5p, hsa-miR-1-3p, hsa-miR-100-5p, hsa-miR-106a-5p, hsa-miR-106b-5p, hsa-miR-10a-5p, hsa-miR-10b-3p, hsa-miR-1199-5p, hsa-miR-1229-5p, hsa-miR-125a-5p, hsa-miR-125b-1-3p, hsa-miR-1281, hsa-miR-129-5p, hsa-miR-1293, hsa-miR-1301-3p, hsa-miR-1306-5p, hsa-miR-130a-3p, hsa-miR-130b-3p, hsa-miR-130b-5p, hsa-miR-138-5p, hsa-miR-142-3p, hsa-miR-1468-3p, hsa-miR-146a-3p, hsa-miR-148a-3p, hsa-miR-150-5p,
hsa-miR-155-5p, hsa-miR-17-5p, hsa-miR-18a-3p, hsa-miR-190a-5p, hsa-miR-190b-5p, hsa-miR-193b-3p, hsa-miR-197-3p, hsa-miR-197-5p, hsa-miR-1976, hsa-miR-19a-3p, hsa-miR-19a-5p, hsa-miR-19b-1-5p, hsa-miR-19b-2-5p, hsa-miR-19b-3p, hsa-miR-203b-3p, hsa-miR-204-5p, hsa-miR-2052, hsa-miR-20a-5p, hsa-miR-20b-5p, hsa-miR-21-5p, hsa-miR-211-5p, hsa-miR-218-5p, hsa-miR-219b-5p, hsa-miR-221-3p, hsa-miR-2276-5p,
hsa-miR-2355-5p, hsa-miR-24-3p, hsa-miR-26b-5p, hsa-miR-301a-3p, hsa-miR-301b-3p, hsa-miR-30a-5p, hsa-miR-3124-3p, hsa-miR-3132, hsa-miR-3144-5p, hsa-miR-3163, hsa-miR-3191-3p, hsa-miR-3194-3p, hsa-miR-32-5p, hsa-miR-3200-5p, hsa-miR-3201, hsa-miR-326, hsa-miR-330-5p, hsa-miR-335-5p, hsa-miR-338-3p, hsa-miR-340-5p, hsa-miR-342-5p, hsa-miR-3529-5p, hsa-miR-363-5p, hsa-miR-3650, hsa-miR-3666,
hsa-miR-3667-3p, hsa-miR-375-3p, hsa-miR-379-5p, hsa-miR-3907, hsa-miR-3973, hsa-miR-410-3p, hsa-miR-4257, hsa-miR-4279, hsa-miR-4282, hsa-miR-4287, hsa-miR-4289, hsa-miR-429, hsa-miR-4295, hsa-miR-4303, hsa-miR-4446-5p, hsa-miR-4451, hsa-miR-4469, hsa-miR-4483, hsa-miR-4487, hsa-miR-450a-5p, hsa-miR-454-3p, hsa-miR-454-5p, hsa-miR-4650-3p, hsa-miR-4651, hsa-miR-4652-5p,
hsa-miR-4667-5p, hsa-miR-4671-3p, hsa-miR-4685-3p, hsa-miR-4687-5p, hsa-miR-4694-3p, hsa-miR-4700-5p, hsa-miR-4722-3p, hsa-miR-4732-5p, hsa-miR-4753-3p, hsa-miR-4755-5p, hsa-miR-4766-5p, hsa-miR-4790-3p, hsa-miR-4791, hsa-miR-494-3p, hsa-miR-498-5p, hsa-miR-503-3p, hsa-miR-5088-3p, hsa-miR-514a-3p, hsa-miR-514b-3p, hsa-miR-518a-5p, hsa-miR-5193, hsa-miR-5196-3p, hsa-miR-519a-3p, hsa-miR-519b-3p, hsa-miR-519c-3p,
hsa-miR-519d-3p, hsa-miR-526b-3p, hsa-miR-527, hsa-miR-548a-5p, hsa-miR-548ab, hsa-miR-548ac, hsa-miR-548ad-5p, hsa-miR-548ae-3p, hsa-miR-548ae-5p, hsa-miR-548ah-3p, hsa-miR-548aj-3p, hsa-miR-548aj-5p, hsa-miR-548ak, hsa-miR-548am-3p, hsa-miR-548am-5p, hsa-miR-548ap-5p, hsa-miR-548aq-3p, hsa-miR-548aq-5p, hsa-miR-548ar-5p, hsa-miR-548as-5p, hsa-miR-548au-5p, hsa-miR-548aw, hsa-miR-548ay-5p, hsa-miR-548az-5p, hsa-miR-548b-5p,
hsa-miR-548bb-3p, hsa-miR-548bb-5p, hsa-miR-548c-3p, hsa-miR-548c-5p, hsa-miR-548d-3p, hsa-miR-548d-5p, hsa-miR-548f-5p, hsa-miR-548g-5p, hsa-miR-548h-3p, hsa-miR-548h-5p, hsa-miR-548i, hsa-miR-548j-3p, hsa-miR-548j-5p, hsa-miR-548o-5p, hsa-miR-548t-5p, hsa-miR-548w, hsa-miR-548x-3p, hsa-miR-548x-5p, hsa-miR-548y, hsa-miR-548z, hsa-miR-5582-3p, hsa-miR-559, hsa-miR-562, hsa-miR-5691, hsa-miR-5692a,
hsa-miR-5697, hsa-miR-6072, hsa-miR-6079, hsa-miR-608, hsa-miR-6124, hsa-miR-623, hsa-miR-624-5p, hsa-miR-637, hsa-miR-642a-5p, hsa-miR-642b-5p, hsa-miR-651-3p, hsa-miR-6513-3p, hsa-miR-660-3p, hsa-miR-670-3p, hsa-miR-671-5p, hsa-miR-6716-5p, hsa-miR-6727-3p, hsa-miR-6732-5p, hsa-miR-6734-3p, hsa-miR-6745, hsa-miR-6747-3p, hsa-miR-6748-5p, hsa-miR-6751-3p, hsa-miR-6752-5p, hsa-miR-6756-5p,
hsa-miR-6766-5p, hsa-miR-6769a-5p, hsa-miR-6769b-5p, hsa-miR-6778-3p, hsa-miR-6805-3p, hsa-miR-6807-5p, hsa-miR-6810-5p, hsa-miR-6814-5p, hsa-miR-6817-3p, hsa-miR-6818-3p, hsa-miR-6828-5p, hsa-miR-6842-5p, hsa-miR-6847-5p, hsa-miR-6854-3p, hsa-miR-6867-3p, hsa-miR-6873-3p, hsa-miR-6883-3p, hsa-miR-6891-3p, hsa-miR-6892-3p, hsa-miR-7-5p, hsa-miR-7110-3p, hsa-miR-7110-5p, hsa-miR-7113-3p, hsa-miR-7151-5p, hsa-miR-7155-5p,
hsa-miR-7158-3p, hsa-miR-7844-5p, hsa-miR-7978, hsa-miR-8065, hsa-miR-8089, hsa-miR-9-5p, hsa-miR-92a-3p, hsa-miR-92b-3p, hsa-miR-93-5p, hsa-miR-98-5p
